Gene list: Ependymoma
Species: Homo sapiens
Database: Enrichr library DisGeNET
Set type: genes associated with a disease
Resource: https://www.disgenet.org

Genes (127):
ABCB1, ABCG2, ANXA1, ARHGAP24, BCL7C, BEX1, CALCA, CAPS, CAV1, CBY1, CCR7, CD24, CDKN2A, CDKN2B, CHI3L1, CRHR1, CSF2, DAPK1, DCX, DNAJC15, EGF, EGFR, EPB41, EPB41L3, EPHB2,
EPO, ERBB2, FCGR1A, FGFR1, FGFR3, FLT1, FOXJ1, GATD3, GATD3B, GDNF, GFAP, H3-3A, H3C1, HES1, HEY2, HIC1, HTC2, IDH1, IDH2, IGF2, IGFBP2, IGFBP3, IGFBP5, JAK2, KIT,
LAMA2, LAMC2, LINC01194, LINC02210-CRHR1, LRIG3, MAP2, MDM2, MECOM, MEN1, MGMT, MIB1, MIR15A, MIR17, MIR24-1, MKI67, MLH1, MSH2, MSH6, MXD4, MYCN, NF1, NF2, NFKB1, NOTCH1, NUCLEOLIN,
OLIG2, PAX5, PDGFRA, PIK3CA, PIK3CB, PIK3CD, PIK3CG, PMS2, PROM1, PTEN, PTGS2, PTPRS, RAB3A, RAC2, RASSF1, RELA, RFX3, RTBDN, RUNX1, S100A1, S100A12, S100A2, S100A4, S100A6, S100B,
S1PR3, SHC3, SMARCB1, SNCG, SOX10, SOX11, SOX4, SOX9, SST, STAT3, STMN1, SYP, TCHP, TNC, TP53, TP73, TPR, TSC1, TSC2, TTR, VEGFA, YAP1, ZEB1, ZFHX4, ZFTA,
ZNF148, ZNF668
